phosphatidylinositol 3-kinase complex, class III, type I
Homo sapiens, Gene Ontology annotations

A class III phosphatidylinositol 3-kinase complex that is involved in autophagy. In budding yeast, this complex consists of Vps30p, Vps34p, Apg14p and Vps15p.

Identifier: GO:0034271
Synonyms: autophagy-specific phosphatidylinositol 3-kinase (PtdIns3K) complex
Parent terms: is a phosphatidylinositol 3-kinase complex, class III
Aspect: cellular component
Evidence codes: IBA biological aspect of ancestor

Genes annotated directly: part of, IBA (4):
- BECN1 (beclin 1)
- PIK3R4 (phosphoinositide-3-kinase regulatory subunit 4)
- BECN2 (beclin 2)
- PIK3C3 (phosphatidylinositol 3-kinase catalytic subunit type 3)
